Organism: Macaca mulatta
Source: Gene Ontology annotations
Aspect: biological process
Evidence codes: IEA electronic annotation

Genes annotated directly (2):
- PHLPP1 (PH domain and leucine rich repeat protein phosphatase 1): involved in, IEA
- FOXP3 (forkhead box P3): involved in, IEA

GO term: regulation of T cell anergy
Any process that modulates the frequency, rate, or extent of T cell anergy.
Identifier: GO:0002667
Synonyms: regulation of T lymphocyte anergy; regulation of T-cell anergy; regulation of T-lymphocyte anergy
Parent terms: is a regulation of T cell tolerance induction; is a regulation of lymphocyte anergy
Regulates: regulates T cell anergy
